# MP:0005568 increased circulating total protein level

Organism: Mus musculus
Source: Enrichr library MGI Mammalian Phenotype 2017
Set type: genes associated with a phenotype

Genes (19):
Ppbp, Cacybp, Cxcr2, Gys2, Itch, Sirt4, Tnfrsf17, Crh, Rab5c, Slc12a1, Lepr, Casq1, SLCO1B1, Aqp1, Hsd17b11, Cdca5, Arhgef4, Pax4, Aqp3
